Factor: VDR (vitamin D receptor)
Organism: Homo sapiens
Source: GTRD 20.06 (part 6 of 6)
Method: at least one ChIP-seq meta-cluster of the factor in the promoter, -1000 to +100 bp from the transcription start site

Bound genes, continued:
SLC17A9, SLC19A1, SLC19A2, SLC19A3, SLC1A1, SLC1A3, SLC1A3-AS1, SLC1A4, SLC1A5, SLC1A7, SLC20A1, SLC20A2, SLC22A15, SLC22A16, SLC22A23, SLC22A31, SLC22A4, SLC22A7, SLC23A1, SLC24A1, SLC25A10, SLC25A11, SLC25A12, SLC25A13, SLC25A15,
SLC25A16, SLC25A17, SLC25A18, SLC25A19, SLC25A20, SLC25A22, SLC25A23, SLC25A24, SLC25A25, SLC25A26, SLC25A28, SLC25A29, SLC25A3, SLC25A32, SLC25A33, SLC25A35, SLC25A36, SLC25A37, SLC25A39, SLC25A4, SLC25A40, SLC25A42, SLC25A44, SLC25A45, SLC25A46,
SLC25A5, SLC25A5-AS1, SLC25A51, SLC25A51P4, SLC25A53, SLC25A6, SLC26A10P, SLC26A11, SLC26A2, SLC26A6, SLC26A7, SLC26A9, SLC27A1, SLC27A4, SLC27A5, SLC27A6, SLC28A2-AS1, SLC29A1, SLC29A3, SLC2A1, SLC2A1-DT, SLC2A11, SLC2A13, SLC2A14, SLC2A4,
SLC2A5, SLC2A8, SLC2A9, SLC2A9-AS1, SLC30A1, SLC30A3, SLC30A4, SLC30A5, SLC30A6, SLC30A6-DT, SLC30A7, SLC30A9, SLC31A1, SLC33A1, SLC33A2, SLC34A1, SLC34A3, SLC35A1, SLC35A2, SLC35A3, SLC35A4, SLC35B1, SLC35B2, SLC35B4, SLC35C1,
SLC35D1, SLC35D4, SLC35E1, SLC35E2B, SLC35E3, SLC35E4, SLC35F2, SLC35F3, SLC35F5, SLC35F6, SLC35G2, SLC35H1, SLC36A1, SLC37A1, SLC37A2, SLC37A3, SLC37A4, SLC38A1, SLC38A10, SLC38A2, SLC38A2-AS1, SLC38A3, SLC38A4-AS1, SLC38A6, SLC38A7,
SLC39A10, SLC39A11, SLC39A13, SLC39A14, SLC39A3, SLC39A4, SLC39A6, SLC39A7, SLC39A8, SLC39A9, SLC3A2, SLC41A2, SLC41A3, SLC43A2, SLC44A1, SLC44A3-AS1, SLC44A4, SLC44A5, SLC45A1, SLC45A2, SLC45A4, SLC46A1, SLC46A3, SLC48A1, SLC49A3,
SLC49A4, SLC4A1AP, SLC4A2, SLC4A4, SLC4A5, SLC4A7, SLC4A8, SLC50A1, SLC51A, SLC52A2, SLC52A3, SLC5A10, SLC5A2, SLC5A3, SLC5A4, SLC5A6, SLC60A1, SLC60A2, SLC60A2-DT, SLC66A1, SLC66A2, SLC66A2P1, SLC67A1, SLC67A2, SLC68A1,
SLC6A11, SLC6A12, SLC6A16, SLC6A2, SLC6A4, SLC6A5, SLC6A6, SLC71A1, SLC75A1, SLC7A1, SLC7A5, SLC7A5P1, SLC7A6, SLC7A6OS, SLC7A7, SLC7A9, SLC8A3, SLC9A1, SLC9A7P1, SLC9A8, SLC9B1, SLCO2B1, SLCO3A1, SLCO4A1, SLCO4A1-AS1,
SLCO4C1, SLEAR, SLF1, SLF2, SLFN11, SLFN12, SLFN5, SLFNL1, SLFNL1-AS1, SLIRP, SLIT3, SLK, SLMAP, SLPI, SLTM, SLU7, SLX4IP, SLX9, SMAD2, SMAD3, SMAD4, SMAD5, SMAD6, SMAD7, SMAP1,
SMAP2, SMARCA2, SMARCA4, SMARCA5, SMARCAD1, SMARCAD1-DT, SMARCAL1, SMARCC2, SMARCD1, SMARCD2, SMARCE1, SMC1A, SMC1B, SMC4, SMC4P1, SMC5, SMC6, SMCO1, SMCO3, SMCO4, SMCR8, SMG1P3, SMG5, SMG6, SMG7,
SMG7-AS1, SMG8, SMG9, SMIM1, SMIM10, SMIM10L1, SMIM10L2B, SMIM12, SMIM13, SMIM14, SMIM14-DT, SMIM15, SMIM19, SMIM2-AS1, SMIM20, SMIM24, SMIM26, SMIM29, SMIM5, SMIM7, SMNDC1, SMNP, SMPD1, SMPD2, SMPD3,
SMPD4, SMPD4BP, SMS, SMTN, SMU1, SMUG1, SMYD3, SMYD3-AS1, SMYD5, SNAI1, SNAI2, SNAI3-AS1, SNAP23, SNAP25-AS1, SNAP29, SNAP47, SNAP91, SNAPC1, SNAPC2, SNAPC3, SNAPC4, SNAPC5, SNAPIN, SNCA, SNCAIP,
SND1, SNF8, SNHG1, SNHG10, SNHG11, SNHG12, SNHG15, SNHG16, SNHG17, SNHG19, SNHG20, SNHG25, SNHG26, SNHG27, SNHG28, SNHG29, SNHG3, SNHG32, SNHG33, SNHG4, SNHG5, SNHG7, SNHG8, SNIP1, SNORA10,
SNORA11G, SNORA13, SNORA14B, SNORA16A, SNORA17A, SNORA17B, SNORA21, SNORA21B, SNORA24, SNORA26, SNORA31B, SNORA36B, SNORA37, SNORA38, SNORA3B, SNORA4, SNORA40, SNORA48, SNORA50C, SNORA52, SNORA53, SNORA57, SNORA58B, SNORA61, SNORA63,
SNORA63B, SNORA64, SNORA66, SNORA71A, SNORA71D, SNORA73A, SNORA73B, SNORA74D, SNORA78, SNORA7A, SNORA80E, SNORA9, SNORC, SNORD10, SNORD101, SNORD104, SNORD114-21, SNORD114-22, SNORD115-12, SNORD115-37, SNORD115-43, SNORD118, SNORD12, SNORD127, SNORD12B,
SNORD12C, SNORD13, SNORD15A, SNORD16, SNORD18A, SNORD18B, SNORD18C, SNORD2, SNORD22, SNORD24, SNORD25, SNORD26, SNORD27, SNORD28, SNORD30, SNORD32A, SNORD33, SNORD35B, SNORD36A, SNORD36B, SNORD36C, SNORD3G, SNORD3J, SNORD42A, SNORD42B,
SNORD43, SNORD45A, SNORD45C, SNORD46, SNORD48, SNORD49A, SNORD4B, SNORD50B, SNORD54, SNORD55, SNORD58A, SNORD58B, SNORD59A, SNORD60, SNORD63, SNORD65B, SNORD7, SNORD70, SNORD72, SNORD83B, SNORD84, SNORD93, SNORD95, SNORD96A, SNORD97,
SNRK, SNRNP200, SNRNP25, SNRNP27, SNRNP35, SNRNP40, SNRNP70, SNRPA, SNRPA1, SNRPA1-DT, SNRPB, SNRPB2, SNRPC, SNRPD1, SNRPD2, SNRPD3, SNRPE, SNRPF, SNRPF-DT, SNRPN, SNTB1, SNTB2, SNTG1, SNU13, SNUPN,
SNW1, SNX1, SNX10, SNX10-AS1, SNX11, SNX12, SNX14, SNX16, SNX17, SNX18, SNX19, SNX2, SNX20, SNX21, SNX22, SNX24, SNX27, SNX3, SNX32, SNX33, SNX4, SNX5, SNX6, SNX7, SNX8,
SNX9, SOAT1, SOBP, SOCS1, SOCS2, SOCS3, SOCS5, SOCS5P4, SOCS7, SOD1P3, SOD2, SOD3, SON, SORBS1, SORBS2, SORBS3, SORCS2, SORL1, SORT1, SOS1, SOSTDC1, SOWAHB, SOWAHC, SOX10, SOX12,
SOX13, SOX2-OT, SOX5-AS1, SOX6, SP1, SP100, SP110, SP140, SP140L, SP2, SP3, SP4, SP5, SP7, SPA17, SPAAR, SPACA3, SPACA5, SPACA6, SPACA9, SPAG1, SPAG11B, SPAG16, SPAG17, SPAG4,
SPAG5, SPAG6, SPAG7, SPAG8, SPAG9, SPART, SPAST, SPATA1, SPATA12, SPATA13, SPATA17, SPATA2, SPATA20, SPATA22, SPATA24, SPATA31F1, SPATA31G1, SPATA32, SPATA4, SPATA41, SPATA7, SPATC1, SPATC1L, SPATS1, SPATS2,
SPATS2L, SPC25, SPCS1, SPCS2, SPCS3, SPDL1, SPECC1, SPECC1-DT, SPECC1L, SPECC1L-ADORA2A, SPEF1, SPEF2, SPEG, SPEN, SPG11, SPHK1, SPHK2, SPHKAP, SPIN1, SPIN2B, SPINDOC, SPINK9, SPINT1, SPINT1-AS1, SPINT2,
SPIRE1, SPIRE2, SPMIP3, SPMIP4, SPN, SPNS1, SPNS2, SPOCD1, SPOCK1, SPOCK3, SPON2, SPOP, SPOUT1, SPP1, SPPL2A, SPPL2B, SPPL3, SPRED1, SPRED2, SPRED3, SPRING1, SPRR2D, SPRTN, SPRY1, SPRY2,
SPRYD3, SPRYD4, SPRYD7, SPSB1, SPSB3, SPTA1, SPTAN1, SPTB, SPTBN2, SPTBN4, SPTBN5, SPTLC1, SPTLC2, SPTY2D1, SQLE, SQLE-DT, SQOR, SQSTM1, SRA1, SRBD1, SRCAP, SRCAP-AS1, SRCIN1, SRD5A1, SRD5A3,
SRD5A3-AS1, SREBF1, SREBF2, SREK1, SREK1IP1, SRF, SRFBP1, SRGAP1, SRGAP2, SRGAP2C, SRGAP3, SRGN, SRI, SRP14, SRP14-DT, SRP19, SRP54, SRP68, SRP72, SRP72P2, SRP9, SRPK1, SRPK2, SRPK3, SRPRA,
SRPRB, SRPX2, SRRD, SRRM1, SRRM2, SRRM2-AS1, SRRM3, SRRM5, SRRT, SRSF1, SRSF10, SRSF11, SRSF2, SRSF3, SRSF4, SRSF5, SRSF6, SRSF7, SRSF9, SRXN1, SS18, SS18L2, SSB, SSBP1, SSBP2,
SSBP3, SSC4D, SSH1, SSH2, SSH3, SSNA1, SSPN, SSPN-AS1, SSPOP, SSR1, SSR2, SSR3, SSR4P1, SSRP1, SSTR5, SSTR5-AS1, SSU72, SSU72-AS1, ST13, ST20, ST20-MTHFS, ST3GAL1, ST3GAL2, ST3GAL3, ST3GAL3-AS1,
ST3GAL4, ST3GAL5, ST6GAL1, ST6GALNAC2, ST6GALNAC4, ST6GALNAC6, ST7-OT4, ST7L, ST8SIA1, ST8SIA4, ST8SIA5, STAB2, STAC, STAC3, STAG1, STAG1-DT, STAG2, STAG3, STAG3L4, STAG3L5P, STAM, STAM-DT, STAM2, STAMBP, STAP1,
STAP2, STAR, STARD10, STARD3, STARD4, STARD4-AS1, STARD5, STARD6, STARD7, STARD8, STARD9, STAT1, STAT2, STAT3, STAT4-AS1, STAT5A, STAT6, STAU1, STAU2, STEAP1, STEAP1B-AS1, STEAP3, STEAP4, STEEP1, STIL,
STIM1, STIM1-AS1, STIM2, STING1, STIP1, STK10, STK11, STK11IP, STK16, STK17A, STK17B, STK24, STK25, STK26, STK3, STK32C, STK33, STK38L, STK4, STK4-DT, STKLD1, STMN1, STMN2, STMN3, STMP1,
STN1, STOM, STOML1, STOML2, STON2, STOX1, STOX2, STPG1, STPG2, STRA6, STRADA, STRADB, STRAP, STRIP1, STRIP2, STRN, STRN3, STRN4, STT3A, STT3A-AS1, STT3B, STUB1, STUB1-DT, STX10, STX11,
STX12, STX16, STX16-NPEPL1, STX18, STX18-AS1, STX1A, STX1B, STX2, STX3, STX4, STX6, STX7, STX8, STXBP1, STXBP2, STXBP3, STXBP4, STXBP5, STXBP5-AS1, STXBP5L, STXBP6, STYXL1, SUB1, SUCLA2, SUCLA2-AS1,
SUCLG1, SUCLG2, SUCLG2-DT, SUCO, SUDS3, SUFU, SUGCT, SUGP1, SUGP2, SUGT1, SUGT1-DT, SUGT1P3, SUGT1P4-STRA6LP, SUGT1P4-STRA6LP-CCDC180, SULF1, SULF2, SULT1A1, SULT1A2, SULT1B1, SULT1C2, SULT6B1, SUMF2, SUMO2P16, SUMO2P19, SUMO3,
SUN2, SUOX, SUPT16H, SUPT20H, SUPT3H, SUPT4H1, SUPT5H, SUPT6H, SUPT7L, SUPV3L1, SURF1, SURF4, SURF6, SUSD1, SUSD3, SUSD4, SUV39H2, SUZ12, SV2B, SVBP, SVEP1, SVIL, SVIL-AS1, SVIP, SVOP,
SWI5, SWSAP1, SYAP1, SYBU, SYCE1, SYCE1L, SYCE2, SYCE3, SYCP1, SYCP2, SYF2, SYK, SYMPK, SYN3, SYNC, SYNCRIP, SYNE1, SYNE3-AS1, SYNGAP1, SYNGR1, SYNGR2, SYNGR3, SYNJ1, SYNJ2, SYNJ2BP,
SYNJ2BP-COX16, SYNM, SYNPO, SYNPR, SYNRG, SYP, SYPL1, SYS1, SYS1-DBNDD2, SYT1, SYT11, SYT12, SYT16, SYT17, SYT6, SYT7, SYT8, SYT9-AS1, SYTL1, SYTL2, SYTL3, SYTL5, SYVN1, SZRD1, SZT2,
TAB1, TAB2, TAB2-AS1, TAB3, TACC1, TACC2, TACC3, TACO1, TACR2, TACSTD2, TADA1, TADA2A, TADA2B, TADA3, TAF1, TAF10, TAF11, TAF12, TAF13, TAF15, TAF1A, TAF1A-AS1, TAF1B, TAF1C, TAF1D,
TAF2, TAF3, TAF4B, TAF5, TAF5L, TAF6, TAF6L, TAF7, TAF8, TAF9, TAF9B, TAFA2, TAFA5, TAFAZZIN, TAGAP-AS1, TAGLN, TAGLN2, TALDO1, TAMALIN, TAMM41, TANC2, TANGO2, TANGO6, TANK, TAOK1,
TAOK2, TAOK3, TAP1, TAP2, TAPBP, TAPBPL, TAPT1, TARBP1, TARBP2, TARS1, TARS2, TARS3, TAS1R1, TAS2R2, TAS2R6P, TASOR, TASOR2, TATDN1, TATDN2, TATDN3, TAX1BP1, TAX1BP3, TBC1D1, TBC1D10A, TBC1D10B,
TBC1D10C, TBC1D12, TBC1D13, TBC1D14, TBC1D15, TBC1D16, TBC1D17, TBC1D19, TBC1D2, TBC1D22A, TBC1D22B, TBC1D23, TBC1D24, TBC1D2B, TBC1D30, TBC1D31, TBC1D32, TBC1D3P5, TBC1D4, TBC1D5, TBC1D8, TBC1D8-AS1, TBC1D8B, TBC1D9, TBC1D9B,
TBCB, TBCC, TBCCD1, TBCD, TBCEL, TBCK, TBILA, TBK1, TBKBP1, TBL1X, TBL1XR1, TBL2, TBL3, TBP, TBPL1, TBR1, TBX1, TBX10, TBX18, TBX3, TBX6, TBXAS1, TC2N, TCAF1, TCAIM,
TCAM1P, TCEA1, TCEA2, TCEAL8P1, TCEANC, TCEANC2, TCERG1, TCF12, TCF19, TCF24, TCF25, TCF3, TCF4, TCF7, TCF7L1-IT1, TCF7L2, TCHP, TCN2, TCOF1, TCP1, TCP10L, TCP11L1, TCP11L2, TCP1P2, TCP1P3,
TCTA, TCTN1, TCTN2, TCTN3, TDG, TDP1, TDP2, TDRD10, TDRD3, TDRD7, TDRKH, TDRKH-AS1, TEAD1, TEC, TECPR1, TECPR2, TECR, TEDC1, TEF, TEFM, TEKT1, TEKTIP1, TELO2, Telomerase-vert, TEN1,
TEN1-CDK3, TENM2, TENM4, TENT2, TENT5A, TENT5B, TENT5C-DT, TEP1, TEPSIN, TERC, TERF1, TERF2, TERT, TESC, TESK2, TESMIN, TESPA1, TET1, TEX10, TEX14, TEX2, TEX26-AS2, TEX261, TEX264, TEX28,
TEX30, TEX38, TEX44, TEX51, TEX52, TEX53, TEX56P, TEX9, TFAM, TFAP2A, TFAP2B, TFAP2C, TFAP4, TFB1M, TFB2M, TFCP2, TFDP2, TFE3, TFEB, TFEC, TFF1, TFG, TFGP1, TFIP11, TFIP11-DT,
TFPI2, TFPT, TFR2, TFRC, TGDS, TGFA, TGFB1, TGFB2, TGFBI, TGFBR1, TGFBR2, TGFBRAP1, TGIF1, TGILR, TGM2, TGM3, TGM5, TGM6, TGM7, TGOLN2, TGS1, TH, TH2LCRR, THADA, THAP1,
THAP10, THAP11, THAP12, THAP12P3, THAP12P8, THAP2, THAP4, THAP5, THAP6, THAP7, THAP7-AS1, THAP8, THAP9, THBS1, THBS3, THBS3-AS1, THBS4, THEM4, THEM6, THEMIS2, THG1L, THOC1, THOC2, THOC3, THOC5,
THOC6, THOC7, THOP1, THRA, THRAP3, THSD1, THSD4, THSD7B, THTPA, THUMPD1, THUMPD3, THUMPD3-AS1, THY1, THYN1, TIA1, TIAF1, TIAL1, TIAL1P1, TIAM1, TIAM2, TICAM1, TICAM2, TICRR, TIE1, TIFA,
TIFAB, TIGD1, TIGD2, TIGD3, TIGD4, TIGD5, TIGD6, TIGD7, TIMCC, TIMELESS, TIMM10, TIMM10B, TIMM13, TIMM17A, TIMM17B, TIMM21, TIMM22, TIMM23, TIMM23B, TIMM29, TIMM44, TIMM50, TIMM8A, TIMM8B, TIMM9,
TIMMDC1, TIMP2, TINAG, TINAGL1, TINF2, TIPARP, TIPE1, TIPE2, TIPIN, TIPRL, TIRAP-AS1, TJP1, TJP2, TJP3, TK1, TK2, TKFC, TKT, TKTL1, TLCD1, TLCD3B, TLCD4, TLCD4-RWDD3, TLCD5, TLDC2,
TLE1, TLE2, TLE3, TLE4, TLE5, TLE6, TLK1, TLK2, TLL2, TLN1, TLN2, TLNRD1, TLR1, TLR10, TLR5, TLR6, TM2D1, TM2D2, TM2D3, TM4SF1-AS1, TM4SF19, TM4SF19-AS1, TM4SF4, TM6SF1, TM7SF2,
TM7SF3, TM9SF1, TM9SF2, TM9SF3, TM9SF4, TMA16, TMA7, TMBIM1, TMBIM4, TMBIM6, TMC1, TMC4, TMC5, TMC6, TMC7, TMC8, TMCC1, TMCC1-DT, TMCC2, TMCO1, TMCO2, TMCO4, TMCO5A, TMCO6, TMED1,
TMED10, TMED2, TMED3, TMED4, TMED5, TMED7, TMED7-TICAM2, TMED9, TMEFF2, TMEM100, TMEM101, TMEM102, TMEM105, TMEM106A, TMEM106B, TMEM106C, TMEM109, TMEM11, TMEM11-DT, TMEM115, TMEM120A, TMEM120B, TMEM123, TMEM126A, TMEM126B,
TMEM127, TMEM128, TMEM129, TMEM131, TMEM131L, TMEM132A, TMEM134, TMEM135, TMEM138, TMEM139, TMEM140, TMEM144, TMEM147, TMEM147-AS1, TMEM14A, TMEM14B, TMEM14B-DT, TMEM14C, TMEM150A, TMEM154, TMEM156, TMEM161A, TMEM161B, TMEM161B-DT, TMEM165,
TMEM167A, TMEM167B, TMEM167B-DT, TMEM168, TMEM169, TMEM170A, TMEM175, TMEM177, TMEM179B, TMEM18, TMEM18-DT, TMEM181, TMEM182, TMEM183A, TMEM183AP2, TMEM184A, TMEM186, TMEM187, TMEM191A, TMEM198, TMEM198B, TMEM201, TMEM203, TMEM205, TMEM208,
TMEM209, TMEM214, TMEM216, TMEM217, TMEM220, TMEM221, TMEM222, TMEM223, TMEM229B, TMEM230, TMEM231, TMEM232, TMEM234, TMEM236, TMEM237, TMEM242, TMEM243, TMEM245, TMEM248, TMEM248P1, TMEM25, TMEM250, TMEM253, TMEM255B, TMEM256,
TMEM258, TMEM259, TMEM26, TMEM260, TMEM265, TMEM267, TMEM273, TMEM277P, TMEM30A-DT, TMEM33, TMEM35B, TMEM37, TMEM38A, TMEM39A, TMEM40, TMEM41A, TMEM41B, TMEM42, TMEM43, TMEM44, TMEM45A, TMEM50B, TMEM53, TMEM54, TMEM59,
TMEM60, TMEM62, TMEM63A, TMEM63B, TMEM64, TMEM65, TMEM67, TMEM68, TMEM69, TMEM70, TMEM72-AS1, TMEM78, TMEM79, TMEM80, TMEM82, TMEM86A, TMEM86B, TMEM87A, TMEM87B, TMEM8B, TMEM91, TMEM94, TMEM9B, TMF1, TMIGD3,
TMOD1, TMOD2, TMPO, TMPO-AS1, TMPPE, TMPRSS4, TMSB4X, TMT1A, TMT1B, TMTC1, TMTC2, TMTC3, TMTC4, TMUB1, TMUB2, TMX1, TMX2, TMX2-CTNND1, TNC, TNF, TNFAIP1, TNFAIP2, TNFAIP3, TNFAIP6, TNFAIP8,
TNFRSF10A, TNFRSF10A-DT, TNFRSF10B, TNFRSF10C, TNFRSF10D, TNFRSF11B, TNFRSF14, TNFRSF17, TNFRSF1A, TNFRSF21, TNFRSF8, TNFRSF9, TNFSF10, TNFSF13, TNFSF13B, TNFSF14, TNFSF18, TNFSF9, TNIP1, TNIP2, TNK2, TNKS, TNKS2-DT, TNMD, TNNC2,
TNNI2, TNNT2, TNPO1, TNPO2, TNPO3, TNRC18, TNRC6A, TNRC6B, TNRC6C, TNRC6C-AS1, TNS1, TNS2, TNS2-AS1, TNS3, TOB1, TOB1-AS1, TOB2, TOE1, TOGARAM1, TOGARAM2, TOM1, TOM1L2, TOMM20, TOMM22, TOMM34,
TOMM40, TOMM40L, TOMM5, TOMM6, TOMM7, TOMM70, TONSL, TOP1, TOP1MT, TOP2A, TOP2B, TOP3A, TOP3B, TOP6BL, TOPBP1, TOR1A, TOR1AIP1, TOR1AIP2, TOR1B, TOR2A, TOR3A, TOR4A, TOX2, TOX4, TP53,
TP53AIP1, TP53BP1, TP53BP2, TP53I11, TP53I13, TP53I3, TP53INP1, TP53INP2, TP53RK, TP53TG3GP, TP53TG5, TP73, TPBG, TPCN1, TPD52, TPD52L1, TPD52L2, TPGS1, TPGS2, TPH2, TPI1, TPI1P2, TPK1, TPM1, TPM3,
TPM3P9, TPM4, TPMT, TPP1, TPP2, TPR, TPRA1, TPRG1, TPRG1L, TPRKB, TPRN, TPST1, TPST2, TPT1, TPTE2-AS1, TPTEP1, TPX2, TRA2A, TRA2B, TRABD, TRAC, TRADD, TRAF2, TRAF3IP2-AS1, TRAF3IP3,
TRAF4, TRAF6, TRAF7, TRAFD1, TRAIP, TRAJ10, TRAJ11, TRAJ22, TRAJ32, TRAJ33, TRAJ44, TRAJ47, TRAJ52, TRAJ53, TRAJ7, TRAK1, TRAK2, TRAM1, TRAM2, TRAM2-AS1, TRANK1, TRAP1, TRAPPC1, TRAPPC10, TRAPPC11,
TRAPPC12, TRAPPC13, TRAPPC14, TRAPPC2, TRAPPC2B, TRAPPC2L, TRAPPC3, TRAPPC4, TRAPPC5, TRAPPC6A, TRAPPC6B, TRAPPC8, TRAPPC9, TRAV30, TRAV40, TRAV8-1, TRAV9-2, TRBV12-2, TRBV13, TRBV16, TRCG1P, TRCR1, TRD-AS1, TRDJ1, TRDMT1,
TREM1, TREM2, TREML1, TRERF1, TREX1, TRG-AS1, TRGC2, TRGJP1, TRGV1, TRGV5P, TRGV7, TRGVB, TRHDE, TRHR, TRIAP1, TRIB1, TRIB2, TRIB3, TRIDDENT, TRIM11, TRIM13, TRIM16, TRIM2, TRIM22, TRIM23,
TRIM24, TRIM27, TRIM29, TRIM3, TRIM31, TRIM32, TRIM33, TRIM34, TRIM35, TRIM36, TRIM37, TRIM38, TRIM39, TRIM4, TRIM40, TRIM41, TRIM44, TRIM45, TRIM46, TRIM47, TRIM5, TRIM52, TRIM55, TRIM56, TRIM58,
TRIM59, TRIM59-IFT80, TRIM6, TRIM6-TRIM34, TRIM61, TRIM62, TRIM67, TRIM68, TRIM69, TRIM7, TRIM8, TRIO, TRIOBP, TRIP10, TRIP11, TRIP12, TRIP13, TRIP4, TRIQK, TRIR, TRIT1, TRMO, TRMT1, TRMT10A, TRMT10C,
TRMT11, TRMT112, TRMT13, TRMT2A, TRMT44, TRMT5, TRMT6, TRMT61A, TRMT61B, TRMT9B, TRMU, TRNAU1AP, TRO, TRPC3, TRPC4, TRPC4AP, TRPC7, TRPM1, TRPM2, TRPM3, TRPM4, TRPM8, TRPS1, TRPT1, TRPV2,
TRPV3, TRPV6, TRUB1, TRUB2, TSACC, TSC1, TSC2, TSC22D1, TSC22D2, TSC22D3, TSC22D4, TSEN15, TSEN34, TSEN54, TSFM, TSG101, TSGA10, TSHR, TSHZ1, TSKU, TSKU-AS1, TSLIG1, TSLIG2, TSLIG3B, TSLIG3C,
TSLP, TSN, TSNARE1, TSNAX, TSNAX-DISC1, TSNAX-DT, TSNAXIP1, TSPAN1, TSPAN10, TSPAN12, TSPAN13, TSPAN14, TSPAN15, TSPAN17, TSPAN18, TSPAN31, TSPAN32, TSPAN4, TSPAN9, TSPOAP1, TSPOAP1-AS1, TSPYL2, TSPYL5, TSR1, TSR2,
TSR3, TSSC4, TSSK3, TSSK6, TST, TSTD1, TSTD2, TSTD3, TTBK1, TTBK2, TTC1, TTC12, TTC12-DT, TTC13, TTC14, TTC14-DT, TTC16, TTC17, TTC19, TTC21A, TTC21B, TTC23, TTC23L, TTC23L-AS1, TTC24,
TTC27, TTC28, TTC28-AS1, TTC31, TTC32, TTC33, TTC36-AS1, TTC38, TTC39A, TTC39A-AS1, TTC39B, TTC39C, TTC4, TTC41P, TTC5, TTC7A, TTC7B, TTC7B-AS2, TTC8, TTC9, TTC9-DT, TTC9C, TTF1, TTF2, TTI1,
TTI2, TTK, TTL, TTLL1, TTLL11, TTLL12, TTLL13, TTLL3, TTLL4, TTLL5, TTLL6, TTLL7, TTLL7-IT1, TTLL9, TTPA, TTPAL, TTR, TTTY14, TTYH1, TTYH2, TTYH3, TUBA1A, TUBA1B, TUBA1C, TUBA4A,
TUBA4B, TUBA8, TUBB, TUBB2A, TUBB3, TUBB4B, TUBB6P1, TUBB8P1, TUBB8P2, TUBD1, TUBE1, TUBG2, TUBGCP2, TUBGCP3, TUBGCP4, TUBGCP5, TUBGCP6, TUFM, TUFT1, TULP3, TULP4, TUSC1, TUSC2, TUSC3, TUT1,
TUT4, TUT7, TVP23B, TWF1, TWIST1, TWNK, TXK, TXLNA, TXLNB, TXN, TXN2, TXNDC11, TXNDC12, TXNDC15, TXNDC16, TXNDC5, TXNDC9, TXNIP, TXNL1, TXNL4A, TXNL4B, TXNRD1, TXNRD1-AS1, TXNRD2, TXNRD3,
TYK2, TYMP, TYMS, TYMSP2, TYRO3, TYROBP, TYRP1, TYSND1, TYW1, TYW1B, TYW2, TYW3, TYW5, TZMP1, U2AF2, U2SURP, U2SURP-AS1, U47924.2, U6, U62317.2, UACA, UAP1, UBA1, UBA2, UBA3,
UBA5, UBA52, UBA6, UBAC1, UBAC2, UBAC2-AS1, UBALD2, UBAP1, UBAP1L, UBAP2, UBAP2L, UBASH3B, UBB, UBBP4, UBC, UBE2A, UBE2B, UBE2C, UBE2D1, UBE2D2, UBE2D3, UBE2D4, UBE2E1, UBE2E2, UBE2E2-DT,
UBE2F, UBE2F-SCLY, UBE2G1, UBE2H, UBE2I, UBE2J1, UBE2J2, UBE2K, UBE2L3, UBE2M, UBE2N, UBE2O, UBE2Q1, UBE2Q1-AS1, UBE2Q2P1, UBE2R2, UBE2S, UBE2T, UBE2V1, UBE2V1P4, UBE2V1P6, UBE2V2, UBE2W, UBE2Z, UBE3A,
UBE3B, UBE3C, UBE3D, UBE4A, UBE4B, UBFD1, UBIAD1, UBL3, UBL5, UBL7, UBL7-DT, UBLCP1, UBN1, UBN2, UBOX5, UBQLN1, UBQLN1-AS1, UBQLN4, UBR1, UBR2, UBR3, UBR4, UBR5, UBR7, UBTD1,
UBTF, UBXN1, UBXN10, UBXN11, UBXN2A, UBXN2B, UBXN4, UBXN6, UBXN7, UBXN8, UCA1, UCHL3, UCHL5, UCK1, UCK2, UCKL1, UCN2, UEVLD, UFC1, UFD1, UFD1-AS1, UFL1, UFSP2, UGCG, UGDH,
UGDH-AS1, UGGT1, UGGT2, UGP2, UGT1A5, UGT1A6, UGT2A3, UGT3A1, UGT3A2, UHMK1, UHRF2, UICLM, UIMC1, ULBP2, ULK3, ULK4, UMAD1, UMODL1, UMPS, UNC119, UNC13C, UNC13D, UNC45A, UNC50, UNC5C,
UNC93B1, UNK, UNKL, UNKL-AS1, UPB1, UPF1, UPF2, UPF3A, UPF3B, UPK2, UPP1, UPP2, UQCC1, UQCC2, UQCC3, UQCC4, UQCC5, UQCC6, UQCR10, UQCR11, UQCRB, UQCRB-AS1, UQCRC1, UQCRC2, UQCRH,
UQCRQ, URB1, URB2, URGCP, UROD, UROS, USB1, USE1, USF1, USF2, USH1C, USHBP1, USO1, USP1, USP10, USP11, USP14, USP15, USP16, USP17L18, USP18, USP19, USP2, USP2-AS1, USP20,
USP21, USP22, USP25, USP28, USP3, USP30, USP31, USP32, USP33, USP34, USP34-DT, USP35, USP36, USP37, USP39, USP4, USP40, USP41P, USP42, USP43, USP44, USP45, USP47, USP48, USP49,
USP53, USP54, USP6NL, USP7, USP7-AS1, USP7P1, USP8, USP9X, USPL1, UST, UTP11, UTP14A, UTP15, UTP18, UTP20, UTP23, UTP25, UTP3, UTP4, UTP6, UTRN, UTS2B, UTY, UVRAG, UVSSA,
UXS1, VAC14, VAMP1, VAMP2, VAMP3, VAMP5, VAMP8, VANGL1, VAPA, VARS1, VARS2, VASH1, VASH2, VASN, VASP, VAT1, VAT1L, Vault-3, VAV1, VAV2, VAV3, VCAM1, VCF1, VCF2, VCL,
VCP, VCPIP1, VCPKMT, VDAC1, VDAC3, VDR, VEGFA, VEPH1, VEZF1, VEZT, VGF, VGLL3, VGLL4, VHL, VIL1, VIM, VIM-AS1, VIP, VIPAS39, VIPR1, VIRMA, VIRMA-DT, VKORC1, VLDLR-AS1, VMA12,
VMA22, VMAC, VMP1, VN1R1, VNN2, VNN3P, VOPP1, VPREB1, VPS11, VPS13A, VPS13B, VPS13B-DT, VPS13C, VPS13D, VPS16, VPS18, VPS25, VPS26A, VPS26B, VPS26C, VPS28, VPS29, VPS33A, VPS35L, VPS36,
VPS37A, VPS37B, VPS37C, VPS37D, VPS39, VPS41, VPS45, VPS4A, VPS4B, VPS50, VPS51, VPS51P14, VPS51P4, VPS52, VPS53, VPS72, VPS8, VPS9D1, VRK1, VRK2, VRK3, VRTN, VSIG1, VSIG10, VSIG10L,
VSTM2A, VSTM2L, VSTM4, VTA1, VTI1A, VTI1B, VTRNA1-1, VTRNA1-2, VTRNA1-3, VTRNA2-1, VWA3B, VWA5A, VWA7, VWA8, VWA8-AS1, WAC, WAPL, WARS1, WARS2, WARS2-AS1, WAS, WASF1, WASF2, WASH6P, WASHC2A,
WASHC2C, WASHC2FP, WASHC4, WASHC5, WASL, WASL-DT, WBP1, WBP11, WBP2, WBP4, WDCP, WDFY1, WDFY2, WDFY3, WDFY3-AS2, WDFY4, WDHD1, WDPCP, WDR1, WDR11, WDR11-DT, WDR12, WDR13, WDR18, WDR19,
WDR24, WDR25, WDR26, WDR27, WDR3, WDR31, WDR33, WDR35, WDR35-DT, WDR36, WDR37, WDR38, WDR4, WDR41, WDR43, WDR45, WDR45B, WDR46, WDR47, WDR48, WDR49, WDR5, WDR53, WDR55, WDR59,
WDR5B, WDR5B-DT, WDR6, WDR62, WDR64, WDR7, WDR70, WDR73, WDR74, WDR75, WDR76, WDR77, WDR81, WDR82, WDR83, WDR83OS, WDR86, WDR87, WDR89, WDR90, WDR91, WDSUB1, WDTC1, WEE1, WEE2-AS1,
WFDC2, WFDC21P, WFDC3, WHAMM, WHR1, WHRN, WHSC1L2P, WIPF1, WIPF2, WIPI1, WIZ, WLS, WNK1, WNK4, WNT10A, WNT11, WNT2B, WNT5A, WNT5A-AS1, WNT7A, WRAP53, WRAP73, WRNIP1, WSB1, WSB2,
WT1, WT1-AS, WTAP, WWC1, WWC2, WWOX, WWP1, WWP1-AS1, WWP2, WWTR1, WWTR1-AS1, XAB2, XAF1, XBP1, XDH, XIRP2, XIST, XKR4, XKR6, XKR8, XKR9, XNDC1N, XPA, XPC, XPNPEP1,
XPNPEP3, XPO1, XPO4, XPO6, XPO7, XPOT, XPOTP1, XPR1, XRCC1, XRCC3, XRCC4, XRCC5, XRCC6, XRN1, XRN2, XRRA1, XTBD1, XTBD1P3, XXYLT1, XXYLT1-AS1, XXYLT1-AS2, XYLB, XYLT1, YAE1, YAE1-DT,
YAF2, YAP1, YAP1-DT, YAP1P3, YARS1, YARS2, YBEY, YBX1, YBX1P7, YBX3, YDJC, YEATS2, YES1, YIF1B, YIPF1, YIPF2, YIPF3, YIPF4, YIPF5, YJU2, YJU2B, YKT6, YLPM1, YME1L1, YOD1,
YPEL1, YPEL2, YPEL3, YPEL5, YTHDC2, YTHDF1, YTHDF2, YTHDF3, YWHAB, YWHAE, YWHAG, YWHAH, YWHAQ, YWHAZ, YY1, YY1AP1, Y_RNA, Z82214.1, Z82217.1, Z83851.1, Z83851.2, Z93241.1, Z93930.2, Z93930.3, Z94721.1,
Z97653.1, Z98752.4, Z99572.1, Z99774.1, Z99943.1, ZAR1L, ZBBX, ZBED11, ZBED4, ZBED5, ZBED5-AS1, ZBED6, ZBED8, ZBED8L, ZBP1, ZBTB1, ZBTB10, ZBTB11, ZBTB12, ZBTB14, ZBTB17, ZBTB18, ZBTB20, ZBTB20-AS4, ZBTB20-AS5,
ZBTB21, ZBTB22, ZBTB25, ZBTB26, ZBTB3, ZBTB35, ZBTB37, ZBTB38, ZBTB39, ZBTB4, ZBTB40, ZBTB43, ZBTB44, ZBTB44-DT, ZBTB45, ZBTB48, ZBTB5, ZBTB6, ZBTB7A, ZBTB7B, ZBTB9, ZC2HC1C, ZC3H10, ZC3H11A, ZC3H12A,
ZC3H12C, ZC3H12D, ZC3H13, ZC3H14, ZC3H15, ZC3H18, ZC3H3, ZC3H4, ZC3H6, ZC3H7A, ZC3H7B, ZC3H8, ZC3HAV1, ZC3HAV1L, ZC3HC1, ZCCHC10, ZCCHC17, ZCCHC2, ZCCHC24, ZCCHC4, ZCCHC7, ZCCHC8, ZCCHC9, ZCWPW2, ZDHHC1,
ZDHHC12, ZDHHC13, ZDHHC14, ZDHHC16, ZDHHC2, ZDHHC21, ZDHHC22, ZDHHC24, ZDHHC3, ZDHHC4, ZDHHC5, ZDHHC6, ZDHHC7, ZEB1, ZEB1-AS1, ZEB2, ZEB2-AS1, ZER1, ZFAND1, ZFAND2A, ZFAND2A-DT, ZFAND3, ZFAND3-DT, ZFAND5, ZFAND6,
ZFAS1, ZFAT, ZFC3H1, ZFHX2, ZFHX4-AS1, ZFP1, ZFP14, ZFP28, ZFP28-DT, ZFP3, ZFP3-DT, ZFP30, ZFP36, ZFP36L1, ZFP36L2, ZFP37, ZFP41, ZFP57, ZFP62, ZFP64, ZFP69, ZFP69B, ZFP82, ZFP90, ZFP91,
ZFP91P1, ZFPL1, ZFPM1, ZFPM2, ZFR, ZFTA, ZFTRAF1, ZFX, ZFX-AS1, ZFYVE1, ZFYVE16, ZFYVE19, ZFYVE21, ZFYVE26, ZFYVE27, ZFYVE28, ZFYVE9, ZGLP1, ZGPAT, ZGRF1, ZHX1, ZHX1-C8orf76, ZHX2, ZHX3, ZIC1,
ZIC2, ZIC4, ZIK1, ZKSCAN1, ZKSCAN2, ZKSCAN2-DT, ZKSCAN3, ZKSCAN4, ZKSCAN5, ZKSCAN7, ZKSCAN7P1, ZKSCAN8, ZMAT2, ZMAT4, ZMAT5, ZMIZ1, ZMIZ1-AS1, ZMIZ2, ZMPSTE24, ZMYM1, ZMYM2, ZMYM3, ZMYM5, ZMYM6, ZMYND10,
ZMYND12, ZMYND8, ZNF10, ZNF100, ZNF101, ZNF106, ZNF107, ZNF112, ZNF114, ZNF12, ZNF121, ZNF132, ZNF133, ZNF134, ZNF136, ZNF138, ZNF140, ZNF141, ZNF142, ZNF143, ZNF143-AS1, ZNF146, ZNF148, ZNF155, ZNF16,
ZNF165, ZNF169, ZNF17, ZNF174, ZNF175, ZNF180, ZNF182, ZNF184, ZNF185, ZNF189, ZNF19, ZNF195, ZNF2, ZNF20, ZNF200, ZNF202, ZNF207, ZNF211, ZNF212, ZNF213, ZNF213-AS1, ZNF215, ZNF217, ZNF219, ZNF22-AS1,
ZNF221, ZNF222, ZNF223, ZNF224, ZNF225, ZNF225-AS1, ZNF226, ZNF227, ZNF23, ZNF230, ZNF230-DT, ZNF232, ZNF232-AS1, ZNF234, ZNF235, ZNF236, ZNF236-DT, ZNF239, ZNF24, ZNF248, ZNF25, ZNF25-DT, ZNF250, ZNF251, ZNF252P,
ZNF252P-AS1, ZNF253, ZNF256, ZNF26, ZNF260, ZNF263, ZNF264, ZNF266, ZNF267, ZNF268, ZNF271P, ZNF273, ZNF274, ZNF276, ZNF277, ZNF28, ZNF280B, ZNF280C, ZNF280D, ZNF281, ZNF282, ZNF283, ZNF284, ZNF286A, ZNF286B,
ZNF287, ZNF292, ZNF295-AS1, ZNF296, ZNF3, ZNF30, ZNF302, ZNF304, ZNF311, ZNF317, ZNF318, ZNF319, ZNF32, ZNF320, ZNF321P, ZNF324, ZNF324B, ZNF326, ZNF329, ZNF331, ZNF333, ZNF334, ZNF335, ZNF337, ZNF337-AS1,
ZNF34, ZNF341, ZNF341-AS1, ZNF343, ZNF345, ZNF346, ZNF35, ZNF350, ZNF354A, ZNF354B, ZNF37A, ZNF37BP, ZNF383, ZNF384, ZNF385A, ZNF391, ZNF394, ZNF397, ZNF398, ZNF408, ZNF41, ZNF410, ZNF414, ZNF416, ZNF417,
ZNF418, ZNF419, ZNF420, ZNF423, ZNF425, ZNF426, ZNF426-DT, ZNF429, ZNF430, ZNF432, ZNF433, ZNF433-AS1, ZNF436, ZNF436-AS1, ZNF438, ZNF439, ZNF44, ZNF441, ZNF443, ZNF444, ZNF445, ZNF446, ZNF449, ZNF45, ZNF451,
ZNF460, ZNF460-AS1, ZNF461, ZNF462, ZNF468, ZNF470, ZNF470-DT, ZNF473, ZNF473-AS1, ZNF48, ZNF484, ZNF485, ZNF487, ZNF488, ZNF490, ZNF493, ZNF496, ZNF497, ZNF500, ZNF501, ZNF502, ZNF503, ZNF503-AS2, ZNF510, ZNF511,
ZNF511-PRAP1, ZNF512, ZNF513, ZNF514, ZNF516, ZNF516-AS1, ZNF517, ZNF518A, ZNF519, ZNF521, ZNF524, ZNF525, ZNF526, ZNF527, ZNF529, ZNF529-AS1, ZNF530, ZNF536, ZNF540, ZNF542P, ZNF543, ZNF546, ZNF547, ZNF548, ZNF550,
ZNF551, ZNF552, ZNF554, ZNF555, ZNF556, ZNF557, ZNF560, ZNF561, ZNF561-AS1, ZNF562, ZNF563, ZNF564, ZNF565, ZNF566, ZNF566-AS1, ZNF567, ZNF568, ZNF569, ZNF56P, ZNF57, ZNF570, ZNF571, ZNF572, ZNF573, ZNF574,
ZNF575, ZNF576, ZNF577, ZNF579, ZNF580, ZNF581, ZNF582, ZNF582-DT, ZNF583, ZNF584, ZNF585A, ZNF585B, ZNF586, ZNF587, ZNF587B, ZNF589, ZNF592, ZNF593, ZNF594, ZNF594-DT, ZNF596, ZNF597, ZNF598, ZNF599, ZNF605,
ZNF606, ZNF606-AS1, ZNF608, ZNF609, ZNF610, ZNF613, ZNF614, ZNF615, ZNF616, ZNF619, ZNF621, ZNF622, ZNF623, ZNF624, ZNF625, ZNF626, ZNF627, ZNF628, ZNF629, ZNF630, ZNF638, ZNF639, ZNF641, ZNF644, ZNF646,
ZNF649, ZNF649-AS1, ZNF652, ZNF652-AS1, ZNF653, ZNF654, ZNF655, ZNF662, ZNF664, ZNF665, ZNF667, ZNF667-AS1, ZNF668, ZNF669, ZNF670, ZNF670-ZNF695, ZNF672, ZNF674, ZNF674-AS1, ZNF675, ZNF677, ZNF678, ZNF680, ZNF682, ZNF684,
ZNF687, ZNF687-AS1, ZNF688, ZNF689, ZNF691, ZNF691-DT, ZNF692, ZNF692-DT, ZNF695, ZNF696, ZNF697, ZNF7, ZNF70, ZNF700, ZNF702P, ZNF703, ZNF706, ZNF708, ZNF709, ZNF710, ZNF713, ZNF714, ZNF721, ZNF724, ZNF736,
ZNF74, ZNF740, ZNF746, ZNF747, ZNF747-DT, ZNF749, ZNF75A, ZNF75D, ZNF76, ZNF761, ZNF763, ZNF764, ZNF765, ZNF766, ZNF767P, ZNF768, ZNF77, ZNF770, ZNF771, ZNF773, ZNF774, ZNF775, ZNF776, ZNF778, ZNF778-DT,
ZNF780A, ZNF780B, ZNF782, ZNF783, ZNF784, ZNF785, ZNF786, ZNF787, ZNF789, ZNF79, ZNF790, ZNF790-AS1, ZNF791, ZNF792, ZNF793, ZNF793-AS1, ZNF799, ZNF8, ZNF8-DT, ZNF8-ERVK3-1, ZNF800, ZNF805, ZNF808, ZNF81, ZNF814,
ZNF816, ZNF816-ZNF321P, ZNF818P, ZNF821, ZNF823, ZNF827, ZNF829, ZNF83, ZNF830, ZNF837, ZNF839, ZNF84, ZNF84-DT, ZNF843, ZNF844, ZNF849P, ZNF85, ZNF850, ZNF850-DT, ZNF852, ZNF860, ZNF862, ZNF865, ZNF875, ZNF879,
ZNF888, ZNF891, ZNF892, ZNF91, ZNF92, ZNF98, ZNFX1, ZNHIT1, ZNHIT2, ZNHIT3, ZNHIT6, ZNRD2, ZNRF1, ZNRF2, ZNRF3, ZP4, ZPBP, ZPBP2, ZPR1, ZRANB2, ZRANB2-DT, ZRANB3, ZSCAN12, ZSCAN16, ZSCAN16-AS1,
ZSCAN2, ZSCAN20, ZSCAN21, ZSCAN22, ZSCAN23, ZSCAN25, ZSCAN26, ZSCAN29, ZSCAN30, ZSCAN31, ZSCAN32, ZSCAN5A, ZSCAN9, ZSWIM1, ZSWIM3, ZSWIM4, ZSWIM5, ZSWIM6, ZSWIM7, ZSWIM8, ZSWIM9, ZUP1, ZW10, ZWILCH, ZXDC,
ZYG11A, ZYX, ZZEF1, ZZZ3
